FOXN1 (forkhead box N1)
Homo sapiens, ChEA3 tissue library, heart

Content: genes co-expressed with the factor in samples of this tissue

Co-expressed genes (300):
PSMB11, TBATA, CCL25, CD1B, CXCL13, RAG1, CD1E, ELN, ASCL1, HBE1, EPYC, OR10R3P, DEFA8P, RP11-52B19.1, GRM7, USP17L11, GRIA2, GOT1L1, IGLL1, SNX18P14, CAPSL, AKIRIN1P1, OR10R2, PTCRA, PGAM1P9,
CTD-2005D20.1, RP11-180P8.4, TRIM15, AC073464.11, RP11-69I13.1, RP11-21I4.3, RP11-393M18.5, RP11-3L10.2, GPR139, RP11-468N14.6, NF1P10, OR5H6, RP4-614C10.3, GAPDHP48, SNRPCP6, POM121L13P, NUDT19P4, RBMXL3, ZNF705CP, RP11-44F21.4, OR8B4, CARS1P2, SMARCE1P2, CRB3P1, RP3-407E4.3,
RP11-599B13.9, TULP3P1, AC009477.7, RP11-548K12.5, OR4D5, AC131056.6, OR8B12, MAPK6P2, HLA-Z, IGHV3-6, OR52P2P, TRBV6-1, RP11-91K8.4, ATP5MGP5, AC007253.1, SLC25A5P4, AC171558.3, NOP56P2, HAUS1P3, OR2A15P, AC000111.4, NF1P7, MTND1P19, OTOR, OR9I3P,
CFL1P7, RP11-288G3.4, PRAMEF33, RP11-666A8.11, RFPL4AP6, RP11-367O10.1, CYP4F32P, OR2X1P, GPRASP3P1, GPR101, OR7L1P, RP11-495P10.4, MED15P4, OR6T1, RP11-529P9.1, NPM1P45, FCAMR, OTOP3, PTGES3P5, STSP1, CYP4F10P, RP11-641A6.8, DRD5P1, OR10Q2P, OR5D3,
SNRPCP11, E2F4P1, ATP5MFP1, RP11-561C5.7, TRMT112P5, OR8A3P, YWHAEP3, OR4A2P, RP5-849L7.1, UQCRFS1P3, RP11-468N14.7, OR10G5P, ADAM2, RP11-459D20.1, RP11-424E7.3, AC068135.1, ARHGAP42P1, CTC-320C6.1, GLULP6, RP11-351N4.4, NIP7P2, RP11-467D10.2, AC027124.2, ARL5AP2, HSPE1P5,
RP11-87N24.1, AC005255.6, ABITRAMP1, CUBNP2, SAGE4P, IGHV1OR15-2, GLT6D1, OR8Q1P, RP11-273P3.1, C20orf173, AC090954.5, RP11-293D9.2, GPHB5, ZNF285CP, RP11-963H4.2, GAPDHP36, OR13C1P, RP11-252C24.2, SAA3P, CH17-13I23.1, RAD17P1, RP3-366N23.4, CTB-180A7.8, RP11-62L10.1, AC005539.2,
OR5H2, RETNLB, DUXAP3, RP3-422G23.4, AC005178.1, FCF1P4, RP11-598O12.1, OR10G2, RP11-366M4.8, OR8B8, VDAC2P1, RP11-73E17.3, OR8B3, RP11-959F10.6, AC016694.2, RPL12P48, NMNAT1P2, RPL7P54, RP11-817O13.1, H2AP, CTB-14A14.1, CEACAM18, MRGPRX4, IGLCOR22-1, TMPRSS11F,
OR5H7P, MTATP6P17, RP11-554D14.3, OR13Z1P, ACTR3BP4, OR4E1, CH17-53B9.4, RP3-407E4.2, OR9R1P, OR2AT4, RP11-472F14.4, KRASP1, CTC-461H2.2, RP11-735A19.2, CRISP1, BX072566.1, NDUFS5P5, RP11-831F12.4, RP11-483M24.2, RP3-481A17.1, AP000889.2, RP11-496D1.2, AC007326.9, PROP1, RP11-846F4.10,
AC073135.4, RP11-375N15.1, ARL2BPP2, VN1R34P, IFNL3, RBPJP7, CACYBPP3, CRYGC, TRBV6-9, NPBWR2, FAM90A9, RPL12P23, RP11-515C16.1, LAP3P1, RPS3P1, AC093166.4, RIOK3P1, RP11-328P23.2, TRAV2, RP11-536C10.9, SMCO4P1, RP11-561N12.8, RP4-799G3.1, BOLA2P3, KLK15,
TRDJ3, CTD-2501O3.2, RP11-56L13.4, ADAD1P2, MTCO1P54, RP11-169K19.1, TOMM22P4, RP11-578F21.2, RP11-476I15.6, TRBJ2-7, OR8D4, RP11-476J6.1, IGKV2OR2-1, OR7E25P, RP11-274M17.2, OR4A46P, OR7E108P, FAM90A23, RP11-96L14.8, OR56A5, RP11-496B10.1, IGKV2OR2-8, AF228730.8, WBP2P1, RP11-723C11.2,
CTD-2275D10.2, TMSB10P2, IGKV2OR2-7, IGKV2OR2-7D, OR7E93P, CST9LP2, SERF1AP1, RP1-92C4.1, RP11-136C24.1, RPS3AP30, RP11-430A19.2, RP1-272E8.2, RPS21P8, AC005237.2, IFNL2, TMCC1P1, MS4A18, GSTA8P, RP11-545G3.2, OR13C3, OR10G6, TERF1P3, OR8D2, AC009494.3, OR5B3,
EIF4EBP2P3, TRBJ1-3, IGKV2OR2-2, CTD-3066C23.1, SLC30A10, RP11-118M12.2, AC079325.5, RP11-405F3.2, IGBP1P5, AC067940.1, OR8C1P, RP11-277J24.1, SLC25A6P1, AC010975.2, MTCO1P43, C11orf98P1, PRNT, SERPINB8P1, AC013269.5, OR10J7P, PAGE1, MTND6P7, CTD-2045M21.1, SETD6P1, RP11-478H13.4
